Curated Gene Ontology annotations of one organism
Evidence codes: ISS sequence or structural similarity

magnesium ion binding (molecular function, GO:0000287)
- cof (HMP-PP phosphatase): enables, ISS

phosphatase activity (molecular function, GO:0016791)
- cof: enables, ISS

protein homodimerization activity (molecular function, GO:0042803)
- hemF (Oxygen-dependent coproporphyrinogen-III oxidase): enables, ISS

ribonucleoside triphosphate phosphatase activity (molecular function, GO:0017111)
- yjjX (Inosine/xanthosine triphosphatase): enables, ISS

Organism: Escherichia coli SE11
